Disease: hyperphosphatemic familial tumoral calcinosis
Species: Rattus norvegicus
Database: Alliance of Genome Resources disease annotations
Description: A calcinosis characterized by autosomal recessive inheritance of elevated blood calcium levels and calcium phosphate crystals in cutaneous and subcutaneous tissues that has material basis in mutation in the GALNT3 gene, the FGF23 gene, or the KL gene.
Identifier: DOID:0111063
Synonyms: cortical hyperostosis with hyperphosphatemia; familial hyperphosphatemic tumoral calcinosis/hyperphosphatemic hyperostosis syndrome; familial Teutschlaender disease; HFTC; HHS; hypercalcemic tumoral calcinosis
Parent terms: is a hyperphosphatemia; is a autosomal recessive disease; is a calcinosis; is a inherited metabolic disorder
Evidence codes: IEA electronic annotation

Associated genes (4):
- Golgb1 (golgin B1): implicated via orthology, IEA based on golgb1 (Dre)
- Fgf23 (fibroblast growth factor 23): implicated via orthology, IEA based on FGF23 (Hsa)
- Kl (Klotho): implicated via orthology, IEA based on KL (Hsa), Kl (Mmu)
- Galnt3 (polypeptide N-acetylgalactosaminyltransferase 3): implicated via orthology, IEA based on GALNT3 (Hsa), Galnt3 (Mmu)
